negative regulation of interleukin-18-mediated signaling pathway
Rattus norvegicus, Gene Ontology annotations

Any process that stops, prevents or reduces the frequency, rate or extent of interleukin-18-mediated signaling pathway.

Identifier: GO:2000493
Synonyms: negative regulation of interleukin-18-mediated signalling pathway
Parent terms: is a negative regulation of cytokine-mediated signaling pathway; is a regulation of interleukin-18-mediated signaling pathway
Regulates: negatively regulates interleukin-18-mediated signaling pathway
Aspect: biological process
Evidence codes: ISO sequence orthology; ISS sequence or structural similarity

Genes annotated directly (1):
- Cyld (CYLD lysine 63 deubiquitinase): involved in, ISS; ISO
